Organism: Homo sapiens
Source: miEAA, GO Annotations mature

microRNAs (1):
hsa-miR-1-3p

microRNA set: negative regulation of cardiac conduction (GO:1903780)
